# GOBP_INTERNEURON_MIGRATION

Organism: Mus musculus
Source: MSigDB 2026.2.Mm, GO biological process

interneuron migration

Members (8):
- Cntn2 (contactin 2)
- Fezf2 (Fez family zinc finger 2)
- Evx1 (even-skipped homeobox 1)
- Arx (aristaless related homeobox)
- Drd2 (dopamine receptor D2)
- Lhx6 (LIM homeobox protein 6)
- Drd1 (dopamine receptor D1)
- Sox1 (SRY (sex determining region Y)-box 1)

Exact source: GO:1904936
